BL464 (AHCYL2)
Homo sapiens, Harmonizome dataset NURSA Protein Complexes

Set type: protein complex
Association: protein-protein complex associations by identification of protein in complex recovered using IP-MS
Measurement: protein complex by immuno-precipitation followed by mass spectrometry

Genes (120):
- ACTG1 (actin gamma 1)
- ACTG2 (actin gamma 2, smooth muscle)
- AHCY (adenosylhomocysteinase)
- AHCYL1 (adenosylhomocysteinase like 1)
- AHCYL2 (adenosylhomocysteinase like 2)
- AHNAK (AHNAK nucleoprotein)
- AIMP1 (aminoacyl tRNA synthetase complex interacting multifunctional protein 1)
- APOA1 (apolipoprotein A1)
- APOC3 (apolipoprotein C3)
- ATG12 (autophagy related 12)
- ATG16L1 (autophagy related 16 like 1)
- ATG5 (autophagy related 5)
- BCL6 (BCL6 transcription repressor)
- BORCS6 (BLOC-1 related complex subunit 6)
- C3 (complement C3)
- C4B (complement C4B (Chido/Rodgers blood group))
- CAD (carbamoyl-phosphate synthetase 2, aspartate transcarbamylase, and dihydroorotase)
- CAPRIN1 (cell cycle associated protein 1)
- CCT3 (chaperonin containing TCP1 subunit 3)
- CCT8 (chaperonin containing TCP1 subunit 8)
- CEP170B (centrosomal protein 170B)
- CLCN1 (chloride voltage-gated channel 1)
- CLTC (clathrin heavy chain)
- DARS1 (aspartyl-tRNA synthetase 1)
- DCD (dermcidin)
- DENND3 (DENN domain containing 3)
- DYNC1H1 (dynein cytoplasmic 1 heavy chain 1)
- EEF1A1 (eukaryotic translation elongation factor 1 alpha 1)
- EEF1A2 (eukaryotic translation elongation factor 1 alpha 2)
- EEF1D (eukaryotic translation elongation factor 1 delta)
- EEF1G (eukaryotic translation elongation factor 1 gamma)
- EIF2S1 (eukaryotic translation initiation factor 2 subunit alpha)
- EIF2S2 (eukaryotic translation initiation factor 2 subunit beta)
- EIF2S3 (eukaryotic translation initiation factor 2 subunit gamma)
- ENO1 (enolase 1)
- EPRS1 (glutamyl-prolyl-tRNA synthetase 1)
- FHOD1 (formin homology 2 domain containing 1)
- FNTA (farnesyltransferase, CAAX box, subunit alpha)
- G3BP1 (G3BP stress granule assembly factor 1)
- G3BP2 (G3BP stress granule assembly factor 2)
- GAPDH (glyceraldehyde-3-phosphate dehydrogenase)
- GATA6 (GATA binding protein 6)
- GSTK1 (glutathione S-transferase kappa 1)
- GTF2I (general transcription factor IIi)
- HDAC2 (histone deacetylase 2)
- HNRNPA1 (heterogeneous nuclear ribonucleoprotein A1)
- HNRNPA1L2 (heterogeneous nuclear ribonucleoprotein A1 like 2)
- HNRNPU (heterogeneous nuclear ribonucleoprotein U)
- HOOK2 (hook microtubule tethering protein 2)
- HSP90AA1 (heat shock protein 90 alpha family class A member 1)
- HSP90AB1 (heat shock protein 90 alpha family class B member 1)
- HSPA1B (heat shock protein family A (Hsp70) member 1B)
- HSPA1L (heat shock protein family A (Hsp70) member 1 like)
- HSPA2 (heat shock protein family A (Hsp70) member 2)
- HSPA4 (heat shock protein family A (Hsp70) member 4)
- HSPA5 (heat shock protein family A (Hsp70) member 5)
- HSPA6 (heat shock protein family A (Hsp70) member 6)
- HSPA8 (heat shock protein family A (Hsp70) member 8)
- HSPB1 (heat shock protein family B (small) member 1)
- IARS1 (isoleucyl-tRNA synthetase 1)
- IFI35 (interferon induced protein 35)
- ISX (intestine specific homeobox)
- KARS1 (lysyl-tRNA synthetase 1)
- LARS1 (leucyl-tRNA synthetase 1)
- LMNA (lamin A/C)
- MAGEB10 (MAGE family member B10)
- MAP4K4 (mitogen-activated protein kinase kinase kinase kinase 4)
- MAP7 (microtubule associated protein 7)
- MARS1 (methionyl-tRNA synthetase 1)
- MYH9 (myosin heavy chain 9)
- MYL6 (myosin light chain 6)
- NACA (nascent polypeptide associated complex subunit alpha)
- NMI (N-myc and STAT interactor)
- NUCLEOLIN (nucleolin multifunctional protein)
- NVL (nuclear VCP like)
- PARN (poly(A)-specific ribonuclease)
- PCDH15 (protocadherin related 15)
- PDCL3 (phosducin like 3)
- PDIA6 (protein disulfide isomerase family A member 6)
- PRDX1 (peroxiredoxin 1)
- PRKAR2A (protein kinase cAMP-dependent type II regulatory subunit alpha)
- PRRC2C (proline rich coiled-coil 2C)
- QARS
- RAP1GAP (RAP1 GTPase activating protein)
- RARS1 (arginyl-tRNA synthetase 1)
- RASIP1 (Ras interacting protein 1)
- RBBP7 (RB binding protein 7, chromatin remodeling factor)
- RNF6 (ring finger protein 6)
- RPL11 (ribosomal protein L11)
- RPL8 (ribosomal protein L8)
- RPS16 (ribosomal protein S16)
- RPS25 (ribosomal protein S25)
- RPS28 (ribosomal protein S28)
- RUVBL1 (RuvB like AAA ATPase 1)
- RUVBL2 (RuvB like AAA ATPase 2)
- SAMD4A (sterile alpha motif domain containing 4A)
- SEC16A (SEC16 homolog A, endoplasmic reticulum export factor)
- SETD9 (SET domain containing 9)
- SMARCB1 (SWI/SNF related BAF chromatin remodeling complex subunit B1)
- SMARCC2 (SWI/SNF related BAF chromatin remodeling complex subunit C2)
- SMARCE1 (SWI/SNF related BAF chromatin remodeling complex subunit E1)
- SPATA31H1 (SPATA31 subfamily H member 1)
- SPATC1 (spermatogenesis and centriole associated 1)
- SYNCRIP (synaptotagmin binding cytoplasmic RNA interacting protein)
- TF (transferrin)
- TOP2A (DNA topoisomerase II alpha)
- TPO (thyroid peroxidase)
- TRIP11 (thyroid hormone receptor interactor 11)
- TRIP6 (thyroid hormone receptor interactor 6)
- TSC1 (TSC complex subunit 1)
- TSC2 (TSC complex subunit 2)
- TUBA1C (tubulin alpha 1c)
- TUBA3E (tubulin alpha 3e)
- TUBA4A (tubulin alpha 4a)
- TUBB (tubulin beta class I)
- TUBB2A (tubulin beta 2A class IIa)
- TUBB4B (tubulin beta 4B class IVb)
- TUBB6 (tubulin beta 6 class V)
- VIM (vimentin)
- XIAP (X-linked inhibitor of apoptosis)
